Organism: Homo sapiens
Source: ChEA3 tissue library, colon
Content: genes co-expressed with the factor in samples of this tissue

Co-expressed genes (300):
MAP3K13, GK5, ZNF44, SLC25A16, ZNF587, PLCE1, LRIG2, SACK1F, ACOT11, GTF2IRD2, MAPKAPK5, ZNF844, TLCD2, CATSPER2, MARVELD2, SPPL2A, PPARA, DMAC2L, DAPK2, PPIP5K1, FBXL20, MPV17L, SLC35A3, PEX26, DISP2,
SPECC1, SYTL2, TBC1D12, RPP14, USP33, ZNF780B, SLC30A4, SPG11, UGT8, BCLAF3, XIAP, DNAH7, TRPV1, EXPH5, SLC60A2, FRYL, PDE6A, LYRM7, ATP6V0A2, PPIP5K2, GATAD1, TRMT9B, RASEF, ABHD18, NRDE2,
DOP1B, PRRG4, HYCC2, USP54, RALGAPA1, ZNF320, DOCK5, COX18, TRPM7, ZNF814, PPARGC1B, MYORG, TTC39B, ZNF774, ZKSCAN1, SANBR, TMEM170A, RAB21, NPHP3, ZNF562, HERC4, MIA2, ZNF506, FAABTP, GAREM1,
GFOD2, AACS, PFKFB2, VPS53, ENOSF1, OTUD7B, AKAP9, SYNE2, GPR157, RABGAP1L, EXOSC6, YIPF4, ZNF91, TOGARAM1, STAG3L2, GTF2IRD2B, ZNF432, SULT1B1, TRAPPC2, RSPH3, NDUFS1, CCDC171, TOR1AIP2, SCO1, SBF2,
ZNF554, GABPB2, PDE12, GPR82, PATJ, CACNA1D, SIRT5, CBFA2T2, PLEKHH1, ZC3H14, ZNF766, ZNF439, MAVS, TMEM68, RPS6KA5, VPS8, SCAND2P, KCNC4, HYPK, ZNF674, PLEKHA5, ZNF765, NCBP3, ACER3, SNX30,
CCDC125, EMP2, ATG14, STAG3L3, EVI5, ZBTB8A, LARGE1, IRGQ, ACVR1C, SFT2D2, CLMN, ZNF224, TMEM106B, FARP2, ZNF808, DBT, PRELID2, DEPDC5, ZNF431, ZFYVE26, FRK, BMPR1A, ZNF283, ZFP14, ATP10B,
MAGI3, PIK3C3, TFDP2, HTN3, UBR2, GPALPP1, SCIN, PAQR5, ZNF675, ABCA10, CHRNA7, SEPSECS, TYW5, ZNF26, THUMPD1, ZNF264, ME2, SMG1, VPS13D, MLANA, MARVELD3, ZNF681, FSIP2, RP11-10O17.1, MFN1,
CYP3A5, CNKSR3, RAB11FIP1, GOLGA2P5, P2RX5-TAX1BP3, CEP44, SECISBP2, LRCH3, INTS6, ZNF788P, ZNF557, MYO5B, ZNF490, RNF125, ADAMTSL3, HEATR5A, SMAD2, UBN2, ZNF714, ZNF8, KIAA1328, PGPEP1, RRN3P1, CA13, ZNF347,
SZT2, CYP20A1, NOL9, PUS7L, ARFGEF1, ZC3H6, VSIG10, TMEM236, PHLPP2, TRIM52, EYS, ZNF527, RSPRY1, SIPA1L2, ABCA5, CTD-2245F17.3, TMEM168, ZNF891, POU5F1, ZNF611, ZNF619, TMEM192, NNT, PTPN3, ZNF713,
ZNF514, AC009060.1, MDM4, USP8, SMG1P4, KIAA0586, DGKH, ZNF605, MTPAP, AGO3, ZNF252P, ZNF37BP, ACOX1, AVL9, ZNF445, PTGR2, HELB, FAM228B, BAZ2B, SYTL4, SSTR2, HNRNPA1P54, TMEM212, ZNF726, PUS10,
YWHAQP5, RAB3IP, RUFY2, ZYG11B, ATP8A1, SMIM14, MYO9A, DOCK7, PWWP2A, TEP1, MAB21L3, DMXL2, L3MBTL4, ZNF426, ZCCHC8, NAPEPLD, TRIM13, PEAK1, RP11-124L9.2, SLC35E3, GCC2, RC3H1, APAF1, ZBTB37, ICA1L,
SPIRE2, PGBD4, RP11-307A17.2, OCLN, KCNB1, WDR31, PXMP4, CICP27, INPP5B, ZNF101, TRIM56, CYP4V2, ATXN3, DNAJC16, CCDC144CP, AKAP5, FAM135A, MED28, PIAS2, MTO1, CEP43, UVSSA, ZNF383, SHROOM3, PDE4DIP

Transcription factor: ZNF440 (zinc finger protein 440)
